Organism: Homo sapiens
Source: Harmonizome dataset CCLE Cell Line Proteomics
Set type: cell line
Association: gene-cell line associations by differential expression of genes across cell lines
Measurement: protein expression by mass spectrometry

Genes (330):
AURKB, VPS4A, ELP3, LIX1L, YJU2B, NCAPH2, KDF1, CNTRL, MAP4, CCDC25, TAX1BP1, TMEM177, METTL2B, SDK1, MAP4K3, VMA12, PSTPIP2, USP15, SCRN1, TWF2, NHEJ1, SMAD3, CCDC22, PDAP1, PLAUR,
EPHA1, PHAX, S100A14, ARHGAP23, GDPD3, VAV2, RNF167, CASP3, POLE3, ANKRD22, NQO1, UNC119B, POLE2, SEPSECS, UNC45A, COG7, BOLA1, RHBDD3, NPRL2, MIF4GD, PRG2, GPHN, UXS1, PFN1, DVL2,
SYNPO2, SCN11A, BCAS3, LRP11, DLG1, METAP2, YDJC, TKFC, RABGGTB, MFSD11, IPO11, JPT1, TTC38, HSPA1A, WDR33, STK17A, ZBTB17, NELFA, STEAP3, SERGEF, COMTD1, COBL, KLF4, DHRS7, PRAG1,
DTD1, STK39, GATD3, HSPH1, DDX56, RSPRY1, APOM, CLCN5, USP51, ETS1, MYO1C, ZFPM1, DCTN3, GPX3, FAM185A, NOL11, STX10, GFUS, TGFBR3, CHD8, BLOC1S5, TNRC6C, ZC2HC1A, PGLS, PLRG1,
XIRP1, ITSN2, UTP4, PUDP, LCP2, ZKSCAN4, ACSL5, CRAT, RBAK, HOOK3, GTF3C3, OAS2, TUBB4B, DDIT3, CWF19L1, CYP2S1, PALM3, PIR, ESYT2, ECH1, TSC22D4, MBOAT1, DESI1, EEF2K, FN3K,
INTS4, C1orf116, VPS37B, SERPINE1, ACSL3, ZCCHC8, ADAP1, CNRIP1, SLC50A1, BRPF1, ICA1, RUSC1, ALOX5, PDLIM5, UBE2O, PSMD10, WDCP, HMBS, CSK, XPOT, GCSH, NIBAN2, BSDC1, OSBPL8, CSDE1,
SHARPIN, EWSR1, ZBED4, PITPNB, COPS6, PABPC4, RAB31, LIMCH1, DCPS, MCM2, IMPA2, CHMP2B, CARMIL2, PORCN, CRACD, NFKBIB, CEP164, FASTKD4, RIMOC1, AKR7A3, PARD6G, IL18, PSAP, PURG, TERF2IP,
DENR, NDRG3, RTRAF, QDPR, RFK, UBXN2A, REL, DEPTOR, ACLY, EHBP1L1, RPAP3, LRRC20, XRN1, GPS1, GGPS1, HNRNPAB, PSMC1, PGM3, RUVBL1, ABCC10, ABCC1, AAMP, CASP5, RETSAT, TBCK,
BCR, TMTC3, ERCC8, SRSF11, C1orf50, TNFRSF10B, IFT122, TUFT1, CSNK2A1, DCD, ARFIP1, C2CD2L, ABCA1, CLN3, RNF181, LYZ, PRPS2, TUBG2, TSPAN3, PPP2R1B, GLS, PPIG, PFKL, BBX, MVD,
NUBPL, DCTD, FNBP4, TCF20, FBXO45, TALDO1, QNG1, SARS1, TOR1AIP2, PTK2, WASHC3, ESRP2, DYNC1LI1, SPG21, PRR11, GLO1, DDX55, IER3IP1, MED10, MVB12A, IDH3A, RCHY1, HSP90AB1, NCALD, NECTIN4,
MYO1G, SLMAP, IRF2BP2, KARS1, ACY1, GAMT, PRSS23, OGFOD3, NFKB2, ACBD6, ATG3, IFT88, REV1, IFT54, OPLAH, ADAT1, PHIP, DSTYK, GATM, LIAT1, MAGEB2, MIDEAS, HLA-DRB1, RBMS3, HERC5,
LTA4H, RNASEH1, GBA1, SERBP1, LRCH1, ZDHHC8, RAMAC, MYL6, CHID1, RGS14, LDLRAP1, KIFC3, PAXX, LXN, MIB1, PCOLCE, NCEH1, CCDC175, ALG3, GORASP2, MLLT11, SCRN3, IPO13, PSMD13, GCN1,
APH1A, NTAQ1, NAA40, B3GNT3, PBK, FOSL1, IFI16, TAF1, CNKSR2, DYNC1I1, RHOC, RPS27L, EML5, TRIT1, TACC1, GDPGP1, USP8, SMUG1, UBP1, ANO6, PIN1, DDX21, ILK, SRRM1, STK10,
ARHGAP17, PDZD11, CEP192, LPIN2, CORO1B

Gene list: KURAMOCHI_OVARY
High-Grade Serous Ovarian Cancer cell line (Cancer Cell Line Encyclopedia)
Link: https://depmap.org/portal/cell_line/KURAMOCHI_OVARY
